# ZNF506

Organism: Homo sapiens
Source: miEAA, NPInter precursor

microRNAs (2):
hsa-mir-30c-1, hsa-mir-26a-1
